Organism: Rattus norvegicus
Source: Rat Genome Database disease ontology annotations
Evidence codes: ISO sequence orthology; ISS sequence or structural similarity

Genes annotated directly (2):
- Pde4d (phosphodiesterase 4D): ISO from CTD
- Prkar1a (protein kinase cAMP-dependent type I regulatory subunit alpha): ISO from CTD PMID:27825928; ISS from MouseDO

Disease: acrodysostosis
A dysostosis that results in shortening of interphalangeal joints located in hand or located in foot along with mental deficiency.
Identifier: DOID:14669
Synonyms: acrodysplasia; Arkless-Graham syndrome; Maroteaux-Malamut syndrome; nasal hypoplasia-peripheral dysostosis-mental retardation syndrome; peripheral dysostosis; peripheral dysostosis-nasal hypoplasia-mental retardation (PNM) syndrome
Parent terms: is a intellectual disability; is a dysostosis; is a osteochondrodysplasia
Child terms with annotated genes: Acrodysostosis 1, with or without Hormone Resistance (1); Acrodysostosis 2, with or without Hormone Resistance (1)
